Organism: Homo sapiens
Source: Harmonizome dataset CTD Gene-Chemical Interactions
Set type: chemical
Association: gene-chemical associations by manual literature curation
Measurement: association by literature curation

Genes (18):
AKR1C1, AKR1C2, AKR1C3, ANXA5, BAD, CASP3, CASP9, ENDOG, GSK3A, GSK3B, MDM2, MDM4, NTRK1, PIM1, PMAIP1, RPS6KA1, RPS6KA5, TP53

Gene set: Ruthenium Compounds
Link: http://ctdbase.org/detail.go?type=chem&acc=D017975
